TOR1AIP2
Homo sapiens, miEAA, miRTarBase mature

microRNAs (127):
hsa-let-7b-3p, hsa-miR-7977, hsa-miR-6511a-5p, hsa-miR-450a-1-3p, hsa-miR-3689b-3p, hsa-miR-33a-3p, hsa-miR-7106-5p, hsa-miR-3689d, hsa-miR-3611, hsa-miR-4684-5p, hsa-miR-6831-3p, hsa-miR-548aq-3p, hsa-miR-138-2-3p, hsa-miR-6799-5p, hsa-miR-302f, hsa-miR-98-3p, hsa-miR-4520-3p, hsa-miR-548z, hsa-miR-101-3p, hsa-miR-4307, hsa-miR-6771-3p, hsa-miR-3065-3p, hsa-miR-219b-3p, hsa-miR-199b-3p, hsa-miR-4768-5p,
hsa-miR-4649-3p, hsa-miR-4779, hsa-miR-149-3p, hsa-miR-6813-3p, hsa-miR-648, hsa-miR-4768-3p, hsa-miR-942-3p, hsa-miR-1284, hsa-miR-300, hsa-miR-510-3p, hsa-miR-8085, hsa-miR-3926, hsa-miR-4695-5p, hsa-miR-887-5p, hsa-miR-3529-5p, hsa-miR-7515, hsa-miR-335-5p, hsa-miR-6780a-5p, hsa-miR-3689c, hsa-miR-5584-5p, hsa-miR-3202, hsa-miR-8087, hsa-miR-6125, hsa-miR-6785-5p, hsa-miR-4255,
hsa-miR-6808-5p, hsa-miR-548ah-3p, hsa-miR-940, hsa-miR-6885-3p, hsa-miR-340-3p, hsa-miR-6893-5p, hsa-miR-4451, hsa-miR-4793-3p, hsa-miR-548h-3p, hsa-miR-4536-5p, hsa-miR-375-3p, hsa-miR-548u, hsa-miR-21-5p, hsa-miR-30c-2-3p, hsa-miR-6134, hsa-miR-6878-5p, hsa-miR-3650, hsa-miR-24-3p, hsa-miR-6880-5p, hsa-miR-4266, hsa-miR-6731-5p, hsa-miR-379-5p, hsa-let-7f-1-3p, hsa-miR-7161-5p, hsa-miR-582-5p,
hsa-miR-4668-5p, hsa-miR-144-3p, hsa-miR-1273h-5p, hsa-miR-548aj-3p, hsa-miR-548d-3p, hsa-miR-4533, hsa-miR-125a-5p, hsa-miR-203a-3p, hsa-miR-381-3p, hsa-miR-6833-3p, hsa-miR-627-3p, hsa-miR-4802-3p, hsa-miR-6883-5p, hsa-miR-498-5p, hsa-miR-3689a-3p, hsa-miR-124-5p, hsa-miR-548ae-3p, hsa-miR-455-3p, hsa-miR-3913-5p, hsa-miR-5586-3p, hsa-miR-6788-5p, hsa-miR-548am-3p, hsa-miR-30c-1-3p, hsa-miR-3122, hsa-miR-142-3p,
hsa-miR-1827, hsa-miR-199a-3p, hsa-miR-548s, hsa-miR-7847-3p, hsa-miR-548x-3p, hsa-miR-6779-5p, hsa-miR-605-3p, hsa-miR-6809-3p, hsa-miR-6513-5p, hsa-miR-548ac, hsa-miR-4728-5p, hsa-miR-1910-3p, hsa-miR-383-3p, hsa-miR-4284, hsa-let-7a-3p, hsa-miR-6827-3p, hsa-miR-4650-3p, hsa-miR-548bb-3p, hsa-miR-4666a-3p, hsa-miR-3130-3p, hsa-miR-2467-3p, hsa-miR-6851-5p, hsa-miR-4520-2-3p, hsa-miR-3714, hsa-miR-30b-3p,
hsa-miR-548j-3p, hsa-miR-4722-5p
